phosphatidylinositol-4-phosphate binding
Gallus gallus, Gene Ontology annotations

Binding to phosphatidylinositol-4-phosphate, a derivative of phosphatidylinositol in which the inositol ring is phosphorylated at the 4' position.

Identifier: GO:0070273
Parent terms: is a anion binding; is a phosphatidylinositol phosphate binding
Aspect: molecular function
Evidence codes: IBA biological aspect of ancestor; IEA electronic annotation

Genes annotated directly (5):
- GOLPH3 (golgi phosphoprotein 3): enables, IEA; IBA
- GOLPH3L (golgi phosphoprotein 3 like): enables, IEA; IBA
- GSDMA (gasdermin A): enables, IBA
- PLEKHA5 (pleckstrin homology domain containing A5): enables, IBA; IEA
- SESTD1 (SEC14 and spectrin domain containing 1): enables, IBA; IEA

Genes annotated directly: enables, IEA (14):
- LOC107049174 (Golgi phosphoprotein 3-like)
- ARFIP1 (ADP ribosylation factor interacting protein 1)
- OSBP (oxysterol binding protein)
- DAB2IP (DAB2 interacting protein)
- OBSCN (obscurin, cytoskeletal calmodulin and titin-interacting RhoGEF)
- ARFIP2 (ADP ribosylation factor interacting protein 2)
- OSBPL5 (oxysterol binding protein like 5)
- OSBPL8 (oxysterol binding protein like 8)
- SH3PXD2B (SH3 and PX domains 2B)
- SNX24 (sorting nexin 24)
- PLA2G4A (phospholipase A2 group IVA)
- RUBCNL (rubicon like autophagy enhancer)
- PLEKHF1 (pleckstrin homology and FYVE domain containing 1)
- LANCL2 (LanC like 2)
